Organism: Homo sapiens
Source: DSigDB
Evidence: PubChem bioassay activity

Targets (7):
- ALDH1A1 (aldehyde dehydrogenase 1 family member A1): Potency 22.3872 uM
- SAE1 (SUMO1 activating enzyme subunit 1): IC50_Mean 7.47 uM
- UBA1 (ubiquitin like modifier activating enzyme 1): IC50_Mean 14.0 uM
- UBA2 (ubiquitin like modifier activating enzyme 2): IC50_Mean 7.47 uM
- UBE2I (ubiquitin conjugating enzyme E2 I): IC50_Mean 7.47 uM
- UBE2N (ubiquitin conjugating enzyme E2 N): IC50_Mean 14.0 uM
- UBE2V1 (ubiquitin conjugating enzyme E2 V1): IC50_Mean 14.0 uM

Compound: Nafamostat
